Meprin A complex
Homo sapiens, Enrichr library Jensen COMPARTMENTS

Set type: proteins located in a subcellular compartment
Resource: http://compartments.jensenlab.org/

Genes (47):
ACE, ACE2, ADAM10, ADAM17, ADAM9, AHSG, BMP1, BRS3, CLDN4, CPA1, CPA2, CSMD3, DMBT1, DPP4, EDA, EGF, ERAP1, ERBB3, FURIN, GGH, GGT1, GHRL, GRP, IMPG2, KLK1,
KNG1, LAP3, LCN2, MEP1A, MEP1B, MME, MUC5AC, NID1, NPPB, NPPC, OS9, PRSS1, RNPEP, SCRN1, SCT, TFDP3, TFF1, THOP1, TMPRSS15, TNFSF13B, XPNPEP2, XPNPEP3
